cell cycle G1/S phase transition
Candida parapsilosis CDC317, Gene Ontology annotations

The cell cycle process by which a cell in G1 phase commits to S phase.

Identifier: GO:0044843
Parent terms: is a cell cycle phase transition
Child terms with annotated genes: G1/S transition of mitotic cell cycle (3)
Aspect: biological process
Evidence codes: IEA electronic annotation

Genes annotated directly (2):
- CLN3 (cyclin): acts upstream of or within, IEA
- SHA3 (putative serine/threonine protein kinase): acts upstream of or within, IEA

Further genes annotated to more specific terms (3):
CDC28, CDC7, SWI6
